GO term: tubulin binding
Species: Saccharomyces cerevisiae S288C
Database: Gene Ontology annotations
Description: Binding to monomeric or multimeric forms of tubulin, including microtubules.
Identifier: GO:0015631
Parent terms: is a cytoskeletal protein binding
Child terms with annotated genes: microtubule binding (43); alpha-tubulin binding (2); gamma-tubulin binding (2); beta-tubulin binding (3)
Aspect: molecular function
Evidence codes: IBA biological aspect of ancestor; IDA direct assay; IEA electronic annotation; IMP mutant phenotype; NAS non-traceable author statement

Genes annotated directly (9):
- GIM4 (tubulin-binding prefolding complex subunit GIM4): enables, IDA PMID:9463374
- STU2 (Stu2p): enables, IEA
- YKE2 (tubulin-binding prefolding complex subunit YKE2): enables, IDA PMID:9463374
- GIM3 (tubulin-binding prefolding complex subunit GIM3): enables, IDA PMID:9463374
- KIP2 (Kip2p): enables, IDA PMID:37093124; IMP PMID:37093124
- GIM5 (Gim5p): enables, IDA PMID:9463374
- PAC10 (tubulin-binding prefolding complex subunit PAC10): enables, IDA PMID:9463374
- RBL2 (Rbl2p): enables, IDA PMID:11739729; IBA
- NUM1 (Num1p): enables, IDA PMID:11266443; IBA

Complexes and other annotated entities (1):
- Prefoldin co-chaperone complex: enables, NAS PMID:9463374

Further genes annotated to more specific terms (43):
CIN1, STU1, BIK1, SPC34, ASK1, KIP3, SPC98, CIN8, SHE1, CRN1, VPS1, NIP100, DNM1, ALF1, CIK1, SPC97, PAC2, ELP2, DAD1, DAM1, SMY1, DAD3, KIP1, VIK1, ASE1,
DAD4, NUF2, DAD2, FIN1, NDC80, SPC105, HSK3, SPC24, KAR3, NDL1, MGM1, DUO1, IRC15, CDC31, BIM1, SPC72, SPC19, PAC1
